# tRNA wobble position uridine thiolation (GO:0002143)

Organism: Mus musculus
Source: miEAA, GO Annotations indirect mature

microRNAs (3):
mmu-miR-1938, mmu-miR-758-3p, mmu-miR-1953
